Organism: Homo sapiens
Source: miEAA, miRTarBase mature

microRNAs (85):
hsa-miR-1-3p, hsa-miR-1184, hsa-miR-1286, hsa-miR-1294, hsa-miR-132-3p, hsa-miR-1343-5p, hsa-miR-148b-3p, hsa-miR-1914-3p, hsa-miR-198, hsa-miR-3065-3p, hsa-miR-3150a-3p, hsa-miR-3150b-3p, hsa-miR-3175, hsa-miR-3182, hsa-miR-3184-5p, hsa-miR-3202, hsa-miR-330-3p, hsa-miR-331-3p, hsa-miR-338-3p, hsa-miR-3605-3p, hsa-miR-3692-3p, hsa-miR-3918, hsa-miR-423-5p, hsa-miR-4258, hsa-miR-4269,
hsa-miR-4316, hsa-miR-4418, hsa-miR-4436a, hsa-miR-4436b-5p, hsa-miR-4530, hsa-miR-4667-5p, hsa-miR-4677-3p, hsa-miR-4679, hsa-miR-4685-5p, hsa-miR-4691-5p, hsa-miR-4700-5p, hsa-miR-4722-5p, hsa-miR-4746-5p, hsa-miR-4747-5p, hsa-miR-4756-3p, hsa-miR-4779, hsa-miR-4784, hsa-miR-484, hsa-miR-486-3p, hsa-miR-5000-3p, hsa-miR-509-3-5p, hsa-miR-509-5p, hsa-miR-515-5p, hsa-miR-5194, hsa-miR-5196-5p,
hsa-miR-519d-5p, hsa-miR-519e-5p, hsa-miR-5695, hsa-miR-6079, hsa-miR-635, hsa-miR-642b-5p, hsa-miR-661, hsa-miR-671-5p, hsa-miR-6715b-5p, hsa-miR-6731-5p, hsa-miR-6734-5p, hsa-miR-6738-5p, hsa-miR-6741-5p, hsa-miR-6763-5p, hsa-miR-6774-5p, hsa-miR-6781-5p, hsa-miR-6792-3p, hsa-miR-6795-3p, hsa-miR-6800-3p, hsa-miR-6805-5p, hsa-miR-6825-5p, hsa-miR-6826-3p, hsa-miR-6828-5p, hsa-miR-6837-5p, hsa-miR-6852-5p,
hsa-miR-6871-3p, hsa-miR-6887-3p, hsa-miR-6892-3p, hsa-miR-7109-3p, hsa-miR-7156-3p, hsa-miR-744-5p, hsa-miR-8085, hsa-miR-8089, hsa-miR-873-5p, hsa-miR-939-5p

microRNA set: NCS1
